Organism: Mus musculus
Source: Gene Ontology annotations
Aspect: biological process
Evidence codes: IEA electronic annotation; IMP mutant phenotype; ISO sequence orthology; ISS sequence or structural similarity

Genes annotated directly (9):
- Dlg1 (discs large MAGUK scaffold protein 1): involved in, IEA; ISO
- Ezr (ezrin): involved in, IEA; ISO
- Kank1 (KN motif and ankyrin repeat domains 1): involved in, ISS; IEA; ISO
- Kif21a (kinesin family member 21A): involved in, ISS; IEA; ISO
- Pafah1b1 (platelet-activating factor acetylhydrolase, isoform 1b, subunit 1): involved in, IMP PMID:21844209
- Ppfia1 (protein tyrosine phosphatase, receptor type, f polypeptide (PTPRF), interacting protein (liprin), alpha 1): involved in, ISO
- Ppfibp1 (PTPRF interacting protein, binding protein 1 (liprin beta 1)): involved in, IEA; ISO
- Tln1 (talin 1): involved in, IMP PMID:27410476
- Trpv4 (transient receptor potential cation channel, subfamily V, member 4): involved in, ISO; IEA

GO term: cortical microtubule organization
A process that is carried out at the cellular level which results in the assembly, arrangement of constituent parts, or disassembly of structures formed of microtubules and associated proteins in the cell cortex, i.e. just beneath the plasma membrane of a cell.
Identifier: GO:0043622
Synonyms: cortical microtubule cytoskeleton organization; cortical microtubule organisation
Parent terms: is a cortical cytoskeleton organization; is a cytoplasmic microtubule organization
